Organism: Homo sapiens
Source: Harmonizome dataset CCLE Cell Line Gene Expression Profiles
Set type: cell line
Association: gene-cell line associations by differential expression of gene across cell lines
Measurement: gene expression by microarray

High expression (526):
VGLL2, MEIOB, DSG1, NPAS3, TMEM100, PDZRN4, SAXO6, RAP2B, ARHGEF26, HSD17B14, MKRN7P, LOC100505555, RAB8B, MTM1, NUP93, BPGM, ARID5B, PCTP, BMPR1B, ATG4C, HGF, DSC1, SOX17, CCNJ, ERBB4,
ONECUT3, LINC00472, CC2D2B, NR4A2, SIAH1, ENAH, SERTAD2, KIF21A, N4BP1, NTS, SRP9, GARIN6, RAPGEF2, MED14, SKIDA1, NLRP8, SORBS1, NAB1, GPC4, USP9X, RBMS1, EIF3M, PDLIM5, PRRG4, DLG3,
PCDH9, CRYAB, SGPP1, GPR37L1, AHDC1, ERC1, LOC284788, PPTC7, IRF2BPL, EIF2AK4, PI15, RPS27L, ARHGEF26-AS1, GRM1, NKAIN3, OTOGL, RSPO2, XAGE3, NR5A2, CDH10, SLITRK5, FAM9C, CCDC27, IREB2, SLC17A5,
CHD9, SFMBT1, WWTR1-AS1, DIXDC1, SPAG8, CASP7, TCTN3, GCNT7, CSN1S2AP, CHN1, WT1, CENPK, ROBO1, CXorf38, ITPR1, KIF1B, TECRL, SPMIP2, ADGRL3, PTCH1, MAGEA4, KCNA10, SEPTIN10, EIF4E, MAMLD1,
TMC1, FNIP2, LIN28B, LOC100129098, LOC221122, PZP, C4orf46, CIMIP4, DOCK7, NKAIN2, PDX1, KPNA2, GOT1L1, NPVF, SYNE2, LOC100507419, HEY1, FZD8, PATE1, ADAM2, HACE1, TEX35, MIR99AHG, CA3, DPF1,
KCNC3, USP6, ADAM18, FOXN3, SOWAHC, CYLC1, MACF1, ACTRT3, PLEKHG1, ZNF876P, GRM6, TRAPPC2, KRTAP10-11, B4GALT6, CCDC121, CDK1, CACNG8, SYCE1, HDAC9, PUM1, DENND6A, WT1-AS, GLP1R, SCAF8, HIBCH,
LOC100506558, ZPBP, RNASE4, MEOX1, SOFU1, GREP1, LAG3, MAP3K7, PRSS12, H1-8, OR2F1, LOC401068, NXF5, SERPINA12, NRXN1, BASP1-AS1, DNM3OS, RDH10, LOC339685, FSHB, NEBL, DACH1, OR4D1, EPHA7, LMO3,
CD5L, HSD3B2, EPHA5, RPL5, ENPP7, OR2S2, STAU2, QSER1, FUT8, APH1B, PRM1, TOB1, NFATC2, HNRNPA1, LILRB3, FAM170B, CA11, TTC23L, GALNT9, TLCD2, BNC2, MIR1915HG, SEMA3E, LILRA4, TMEM69,
FSHR, ADIG, CACNB1, NDUFAF7, PHLPP2, NFIB, PRB1, TMBIM1, GALNT17, PDE3B, ANKAR, WNT8A, LOC100506790, GARIN4, NLRP6, RASSF9, NR2F1, DSPP, CHCT1, DIRAS1, EEF1A1, TUB, CFAP97, MT1X, AIRIM,
KERA, C7orf33, LINC01599, LACTB, NTN4, LOC100507384, SOX5, DTNA, TRAPPC13, TRAV20, SPATC1, TPPP2, SLC39A10, IL3, LILRB5, MYH2, ZNF843, KBTBD6, GCA, PARN, FER1L5, LINC00314, CHRNA1, CXCL13, GLIS3,
SERPINA7, PCDHA5, ADGRL2, SCT, R3HDM2, GJD4, FBXO11, ART1, TSSK4, LINC00290, ZFP64, SPATA31F2P, PDE4D, LOC151760, BICRAL, SLC26A7, SMPX, GATM, SRCIN1, LOC1720, ASB14, KCNH7, GABRR2, LRTM2, RASGEF1A,
ATP9A, IGSF11-AS1, HSPA1L, IRS1, APCS, MYADML2, SNCB, ARL4D, GDPD1, SNX24, C17orf58, WWC2-AS2, KLHL1, SUMO1, LOC100507033, MKX, PIK3R4, PEX13, PHKA1-AS1, ZAN, CCL27, NXPH1, ELFN1, ANG, COTL1,
ZNF518A, OR4N4, LINC02907, NAA15, MYNN, TMEM272, FUBP3, ZNF624, KLF17, HTR1E, AKAP6, MAMSTR, CNBD2, C4orf17, HSDL2, SYPL2, ALG13, NLGN3, BFAR, ZNF436-AS1, KCNK6, VWA3A, TP53TG5, C1QA, MORN1,
OTUD6B, TCP11, ZNF385A, NLRP14, LOC100506371, ADGRL1, ALG10B, KCNA4, ISLR2, BLOC1S2, SOX14, TAC1, HCRTR1, CTRB2, SLC6A11, LOC100288123, SNORD8, USH2A, AHCTF1, GPR50, SALL4, CACNG7, REC114, TAC4, C1QTNF9,
KCNN1, PIM1, FBXO40, ADAMTS6, HSPB9, IL36B, HSPA1B, RAX2, LOC100505985, IGHV2-5, C5orf24, CCDC185, SAT2, TM2D3, ABCD2, MTCH1, NMUR1, KRABD1-AS1, HSPA4L, WFDC12, WFDC9, PPP3R2, C6orf118, CARMIL3, IFNG,
HOXC8, BPIFB6, CELA3B, RBMY3AP, TAF5L, USP1, DHRS12, ZNF561, FAM169A, CATSPERG, ARHGEF40, EFCC1, GFRA4, TRIM48, LINC00304, SNHG14, RAB18, SFRP4, HOXD12, FAM170A, BPIFA2, FUNDC1, DSC2, FAM47A, RPS6KB1,
CLEC4GP1, PRDM16, ZNF436, PM20D1, CCDC13, SLC6A16, NR2F2, RBM12, CLRN1-AS1, ETFDH, C3P1, PDP2, NEIL2, CACNG2, SNCA, SFXN5, ZACN, USP26, PSMA1, ANKRD33, UBLCP1, DHX8, CTDSP1, RRAGA, CAND2,
WDR38, SANBR, RGS5, DNM1P46, ASAP3, RPL31, CNN2, RHEB, RFX6, HBQ1, ARID1A, TLR8-AS1, ATP2C1, SMG8, TMTC3, VPS54, BARX1, C14orf180, CA7, CPNE8, DHFR2, LOC100289092, CRYGC, TEK, FERMT2,
SMC5, TRAV36DV7, LOC284798, PAGE4, MYORG, EP300, ANKUB1, SEMG2, KRT12, PHAX, ADH1A, REXO6P, IFNK, MYBPC1, NUDT19, PDHA2, LOC284379, MPDZ, SAXO5, HAPLN1, TM6SF2, FAM238C, RASGEF1C, MBD3L1, C1QC,
ACER1, MMRN1, SLC5A10, CUL2, KLK2, ACTG1, AKAP4, NCR1, AACS, PALM3, GRIK4, CRYBB2, POU3F4, C10orf67, PRSS30P, CDC73, VSX1, GRIN2B, RAB33B, IQCF6, LOC100631378, MYH11, PPP1R12A, LINC02716, SMTNL1,
RBPMS2, LELP1, FGD2, FBXL16, ALLC, DNMT3L, TEX13A, SHPRH, ZNF850, GARIN1B, CRH, CACNA1S, PTMS, CNBP, KIRREL2, POM121L9P, TIGAR, C6orf120, MAS1L, CCND3, CYP4A11, CCDC70, LRRTM4, GRSF1, ANKRD13B,
CHODL

Low expression (230):
IFT46, MRGPRF, GGTLC1, CLCA3P, LOC643923, EPN1, LOC374443, TRAF3IP2, PDP1, MRPS33, GADD45G, TIGD2, CNPY3, ZNF324, JMJD8, SMG5, RNF220, ALPK3, PRPF3, LPIN3, ANAPC13, COPA, TPRA1, GGT7, PCK2,
ZSCAN29, AGPS, NFKBIL1, HSPBP1, PCDHB3, AVL9, NUBP1, UBALD2, RBM4B, ASPSCR1, TAGLN2, OAZ1, DSCR4, POLM, SLC9A8, AKT1, OGFOD2, WBP2, NACC1, MED9, ZNF526, CDK5RAP3, PRPF6, MAF1, LRCH1,
SLC22A31, OSR1, ZHX2, ETV7, TSC22D4, HOXD11, SUPT4H1, ABRACL, POC5, SLC19A2, RALY, S100A6, ACOT8, SART1, TRAV22, LOC100130987, MBNL2, LOC643085, PPP1CA, NRL, SEPTIN9, IFI27L2, TIPARP, PLEKHA2, FTL,
ABHD4, DBNL, PCSK4, MYD88, COA8, RGL2, HACL2, LHB, SEM1, A2ML1, NAIF1, ARFRP1, POLR3C, SLC52A2, PHLPP1, KRT10, RAB1B, TPRG1L, ODF2L, GALNT7, PRRG2, REPIN1, PI16, TIMD4, LINC00518,
ARF1, BTG1, TRPC4AP, STK40, HGS, SIAH2, TBC1D4, FBXL6, BHLHE23, SMYD2, P2RX4, SLC38A1, BLCAP, HIVEP2, EIF2B5, GPR83, BGN, INGX, SPATA2, MFSD11, CYP11B2, SERPINB3, TEPSIN, SLC29A3, VPREB1,
LINC00460, MBD3, ARHGEF19, DYNLRB1, DAGLB, ZNF827, GNB2, S100A13, ADAM10, GCNT3, SLC18B1, ELL, TRIM56, N4BP3, LEMD2, CIB1, THEM4, KATNB1, CRTC2, ATP1A1, PLCB2, RHBDD2, LINC03040, ERGIC3, SAMD4B,
PPP1R11, PLXNA3, RGS3, CD47, IFT57, STX1A, CDKN2D, RAD9A, LRRCC1, XYLT1, UCKL1, ANXA5, MKS1, WFDC10B, CD55, SARDH, GUSBP5, ATF6, ZNF488, CAMK2D, KIAA0087, ZFPL1, OXR1, SH3BP1, PHETA1,
GABARAPL1, SPO11, MAP2K2, NIPAL2, GPR82, MOGS, PRDX2, CHST14, LTO1, AFM, ADGRG7, ZNF787, ARRDC1, ATXN1, ILRUN, ZNF212, IGSF8, MAP3K5, PDE4DIP, DDA1, GTPBP2, PPP3CA, HDAC7, PIM3, HSF1,
TRIB3, AK7, PGS1, ATG4A, H2BC1, LOC100506834, HNRNPCL1, SREBF2, FOXP1-IT1, MAPK3, TSLIG2, OGDH, SLC44A1, RTF2, B9D2, PPP5C, PTPA, ZSWIM3, ACTN4, ZNF224, PITPNM1, WHR1, ARF6, E2F4, NME7,
ZNF22, YIPF3, CRTC1, SLC3A2, GPATCH2L

Gene set: COV434
cell line derived from ovary (Cancer Cell Line Encyclopedia)
